# FOXN1 (forkhead box N1)

Organism: Homo sapiens
Source: ChEA3, ARCHS4 co-expression library
Content: the 300 genes whose expression follows the factor's most closely across public RNA-seq samples

Co-expressed genes (300):
TBATA PRSS16 CCL25 PSMB11 PAX1 PKP1 TRIM29 LYPD3 CALML3 PAX9 LY6D KREMEN2 ZNF750 IL17REL CSTA NECTIN1 SLURP1 CALML5 TP63 CERS3 KRT1 SBSN PERP SPRR1A PKP3
DSG3 DMKN IVL KRT10 TGM1 KRTDAP KRT16 JUP PGLYRP3 LGALS7B LORICRIN LGALS7 CDSN RAPGEFL1 KRT14 GRHL3 DSC3 GJB5 ALOX12B LY6G6C GJB2 EVPL OR2I1 WFDC5 HR
SPINK5 KRT15 KRT5 KRT6C PPL DSP PGLYRP4 SPRR2E IFFO2 KRT13 LCE2B RHCG GJB3 PLA2G4F SERPINB13 SPRR2A TMPRSS11D A2ML1 ASPRV1 ANXA8L1 KLK13 SEMA3F LCE1C SPRR1B SERPINA12
CAPNS2 IRF6 KRT6A JAG2 DMRT2 SDR9C7 GJB4 KRT2 NCCRP1 UBD CNFN PLTP FXYD3 TGM3 SFN SPRR2G RARG SULT2B1 PSAPL1 SPRR2D DSC2 VSIG8 KRT6B AQP3 SPRR2B
IL20RB EPHX3 KRT16P3 IGHG1 PLA2G4E ANXA8 GJB6 TMPRSS11A ALDH3B2 KRT78 CWH43 CYP4F22 KRT4 SLC46A2 KPRP CNOT12 PLCH2 KREMEN1 CYSRT1 COL17A1 S100A7A SCEL RAB25 ABCA12 CLCA2
TMPRSS11E CDC42BPG IL36RN CCL19 KRT77 KLF5 FAT2 S100A7 ALS2CL LCE1D LCE2C POF1B DUOXA1 LCE5A SERPINB12 GBP6 CASP14 SERPINB5 LCE2D KLK7 DSC1 FAM25A KRT31 KRT17 HSPB1
DAPL1 DSG1 SACK1B ENDOU KLHDC7B CLTB SACK1H KRT32 FGFR3 NECTIN4 LCE6A KLK10 KLK8 CRYBG2 CRNN NHSL3 CDC42EP4 EPS8L1 SPRR4 ALOXE3 PITX1 GPR87 AHNAK2 MINK1 TMEM79
SACK1G MAP3K6 LCE1A ADGRF4 PTPRF PROM2 CEACAMP1 S100A14 POLD2P1 SPINK7 PPP1R13L MMP28 CST6 PASK FGFBP1 TP73 KCNK7 LINC00265-3P FOXE1 COL7A1 EPN3 ANO9 TMPRSS11B SPRR2F ESRP2
SLC39A2 LTB4R VSIG10L TMPRSS13 BNIPL KRT74 CTNNBIP1 CRCT1 TCHH KRT79 KRT35 KLK11 FLG2 ZBTB7C ARHGAP9 DUOX1 MUC21 LCE3D PHLDB3 PNLIPRP3 WNK2 GRHL1 KRTAP11-1 KLK12 GRHL2
KRT36 SACK1C CAPN1 CDH3 GIPC1 GLTP KRT19 NOTCH3 KRT27 PI3 KRT85 GRAMD1C AWAT2 IGHJ5 KRT71 SH3RF2 LIPM KRT80 LAD1 IGFL1 TENT5B LCE3E NIPAL4 BARX2 IGHV1-24
NDRG1 IRX6 CELSR1 INPP1 LCE2A IGSF9 BAIAP2 ST6GALNAC2 TNS4 KRT3 ESRP1 RDH12 CBLC IGKV2-40 EPHA1 SPRR3 GSDMC IGKV2-28 ELOVL3 KRT28 GPC1 FOXQ1 MST1R ARHGEF37 MICALL2
PEG3 BICDL2 HEPHL1 MPZL2 RHOD CRYBG1 SDC1 DGAT2L6 FLG EYA2 PHLDA3 ITPKC KRT9 DLX3 LCE1B LAMA5 EFNB1 CARD18 STAP2 CTNND1 KRTAP3-3 EPS8L2 PSORS1C2 SEMA4B PLA2G4D
